developmental and epileptic encephalopathy 24
Mus musculus, Alliance of Genome Resources disease annotations

A developmental and epileptic encephalopathy characterized by onset in infancy of refactory seizures, severely impaired global development, intellectual disability, and behavioral abnormalities that has material basis in heterozygous mutation in the HCN1 gene on chromosome 5p12.

Identifier: DOID:0080429
Synonyms: DEE24; early infantile epileptic encephalopathy 24; EIEE24
Parent terms: is a early infantile epileptic encephalopathy; is a autosomal dominant disease; is a developmental and epileptic encephalopathy
Evidence codes: IEA electronic annotation

Associated genes (1):
- Hcn1 (hyperpolarization activated cyclic nucleotide gated potassium channel 1): implicated via orthology, IEA based on HCN1 (Hsa)
